Gene list: Orphan GPCRs(Mus musculus)
Species: Mus musculus (genes given as human orthologs)
Database: Harmonizome dataset WikiPathways Pathways 2014
Link: http://www.wikipathways.org/instance/WP1398_r69964
Set type: pathway

Genes (17):
- ADGRF2P (adhesion G protein-coupled receptor F2, pseudogene)
- ADGRF5 (adhesion G protein-coupled receptor F5)
- ADGRG4 (adhesion G protein-coupled receptor G4)
- GPR107 (G protein-coupled receptor 107)
- GPR108 (G protein-coupled receptor 108)
- GPR137 (G protein-coupled receptor 137)
- GPR137B (G protein-coupled receptor 137B)
- GPR137C (G protein-coupled receptor 137C)
- GPR155 (G protein-coupled receptor 155)
- GPR161 (G protein-coupled receptor 161)
- GPR179 (G protein-coupled receptor 179)
- GPR180 (G protein-coupled receptor 180)
- GPR31 (G protein-coupled receptor 31)
- GPR4 (G protein-coupled receptor 4)
- SLC52A2 (solute carrier family 52 member 2)
- TPRA1 (transmembrane protein adipocyte associated 1)
- WLS (Wnt ligand secretion mediator)
